Organism: Homo sapiens
Source: ChEA3 tissue library, adipose
Content: genes co-expressed with the factor in samples of this tissue

Co-expressed genes (300):
ROR1, AMMECR1, BMPR1B, RPGRIP1L, PUS1, HS3ST3B1, FAM110B, OSBPL6, FGD1, SCRG1, SLC35D1, FANK1, APOBEC3D, FAM234B, TRIM59, GINS4, PITX1, B4GALT1, PCDHGA10, CHIC2, TFAP2C, EMX2, EDA2R, EEF1A1P14, AHDC1,
WDR43, GPM6B, SRGAP1, REX1BD, ADH6, IFT56, PTGIR, ZNF414, NTNG1, MAEA, ONECUT2, GCNT4, SKIDA1, PTS, BICC1, DPF3, RP5-994D16.11, GABBR2, TRIM41, CEP41, CTSLP2, H4C15, ZNF570, SYT14, AC073055.2,
ASB15, CTD-2369P2.10, KXD1, RND2, AMER3, VDR, COA6, TKFC, RP11-617J18.1, CYP1A2, RP11-480O10.2, COL6A3, CPEB1, ANKS1B, KICS2, IL5RA, MOGAT3, ZNF578, STRIP2, RP11-350G24.2, PPARA, RIPPLY3, RP11-503N18.5, SLC17A8, ZNF284,
KPNB1, RP11-334E6.2, TOX4, LIPH, METTL9, CDH7, KIAA1210, RPS2P45, RP11-473P24.2, SRCIN1, EPPK1, SHOX, RP11-229P13.2, PCNX2, RP11-93O17.2, ARID3A, NT5DC3, ZNF286B, PRRT2, AFMID, MIMS1, PAQR7, RUNX3, PAX1, HMGN1P14,
PRCP, ERCC4, CACNG2, PRLHR, LLNLF-187D8.1, RP11-628J14.1, LRRC69, MVP, MRPS23, NUDT6, CELF4, PDZD7, LRRC4C, SDC4, MARVELD3, RAD52, PRRG3, CCNI2, GJD2, CAMK2B, RPS3AP46, AL513523.1, AL513523.2, TWIST1, MEMO1,
WDR31, COMMD4, UBTFL9, RSRC1, OCLN, RP4-569D19.5, EIF5A2, ZNF688, RAD51C, ZNF70, CDIN1, MIR1915HG, PCDHA5, SPATA17, ASAP1, SPATA4, PAK3, APOBEC3C, MS4A10, ZNF527, SNRPD1, RYBP, SLC3A1, TNFRSF13C, SDC3,
GRM3, GPR35, EYA1, NMD3, PCDHB9, ZNF66, SRSF6, ZDHHC2, PCDHB1, PIGX, CNKSR2, RPS27L, CFAP157, HEPACAM, TIMM50, NPFFR1, SLITRK5, TTC9C, DNMT3A, AC000367.1, SHROOM1, FGF18, AC091493.1, RP11-43P5.1, RALYL,
PLCE1, CNR2, GDPGP1, BTBD7P1, CENPQ, EGLN3, GPR85, TMPRSS3, ZNF280B, ZSWIM1, PGBD4, PARD6B, ERVMER34-1, BCDIN3D, METTL2A, BIRC5, TBC1D7, SLC15A1, SH2D4A, WDR36, NPAS3, MYOG, HINFP, PPIL6, HNF1B,
SEC24D, PDGFA, TIMM29, HAUS5, RNASEH1, CARMIL1, CD47, SLC41A2, KCNJ2, RP11-38O23.4, HS6ST1, SLC30A7, ZNF100, SLC35E2A, ZNF268, TRIM72, DLX6, TBR1, KBTBD7, CELF5, CTD-2062F14.2, RPGRIP1, SYT12, KCNJ3, SYT5,
NCALD, CA13, DCLRE1C, SHISA2, LRRC37A, KCNMB4, GBP1P1, NINL, XKR6, MMACHC, PYGO1, TIAL1, GPATCH2, ELAVL3, WNT3, INTS6, MRPL52, CDC42SE1, CYCSP35, PPM1N, SENP2, PDLIM2, DSTYK, SERAC1, DR1,
KAT8, MYO15A, NUMBL, CHST5, RFC3, CNOT9, TTLL5, KLHL7, SLC60A2P1, KIF3B, PCSK6, HIVEP3, MPZL3, RIC3, GRIN2A, U2AF1L4, ATP1B2, LANCL3, VRK3, SUZ12P1, FBXO21, B3GAT2, IPO9, KAT7, PXMP4,
MAP2K2, SCUBE1, AIPL1, CPNE5, BTBD9, CREG2, ALG14, RAB23, FGF8, MIXL1, RNASEH2B, SLC26A4, RAB12, ZNF836, MYO3B, SLX4IP, ZC3H4, KCNMB1, STK31, CACNA1A, CCDC144CP, RP11-217O12.1, SLC35F1, CDKL1, PHETA2

Transcription factor: SHOX2 (SHOX homeobox 2)
